regulation of kinase activity
Homo sapiens, Harmonizome dataset GO Biological Process Annotations 2025

Any process that modulates the frequency, rate or extent of kinase activity, the catalysis of the transfer of a phosphate group, usually from ATP, to a substrate molecule. (Gene Ontology, GO_0043549)

Link: http://amigo.geneontology.org/amigo/term/GO:0043549
Set type: biological process
Association: gene-biological process associations from curated gene annotations
Measurement: association by literature curation

Genes (28):
RB1 FIRRM HNRNPU CAMKK2 SMG8 PRDX3 DSTYK ZNF16 SLAMF8 TSPYL2 NLRC5 CDKN1B CIMAP3 ECT2 RBL2 LDB2 CD4 FGR EMP2 NPRL2 ZNF622 LMO4 CDKN1C CD74 RBL1
HLA-DRB1 IRS2 NHERF1
